Gene set: C16orf45
Species: Homo sapiens
Database: Enrichr library BioPlex 2017
Set type: proteins that physically interact with the named protein or belong to its complex
Resource: http://bioplex.hms.harvard.edu/

Genes (16):
ACTR10, ACTR1A, ACTR1B, ATE1, BFSP1, DCTN1, DCTN4, DCTN6, POLE, POLE2, SGF29, SPAG9, TTC33, UBR3, WDFY1, ZYG11A
